Organism: Rattus norvegicus
Source: Gene Ontology annotations
Aspect: biological process
Evidence codes: ISO sequence orthology

Genes annotated directly (3):
- Epha2 (Eph receptor A2): acts upstream of or within, ISO
- Foxc1 (forkhead box C1): involved in, ISO
- Vash1 (vasohibin 1): acts upstream of or within, ISO

GO term: negative regulation of lymphangiogenesis
Any process that stops, prevents or reduces the frequency, rate or extent of lymphangiogenesis.
Identifier: GO:1901491
Synonyms: down regulation of lymph vessel formation; down regulation of lymphangiogenesis; down-regulation of lymph vessel formation; down-regulation of lymphangiogenesis; downregulation of lymph vessel formation; downregulation of lymphangiogenesis
Parent terms: is a negative regulation of developmental process; is a regulation of lymphangiogenesis
Regulates: negatively regulates lymphangiogenesis
